Organism: Homo sapiens
Source: MSigDB 2026.2.Hs, GO biological process

Members (8):
CFLAR, HPN, MDK, PTN, RTN4, TNF, TNFAIP3, XBP1

Set: GOBP_POSITIVE_REGULATION_OF_HEPATOCYTE_PROLIFERATION
positive regulation of hepatocyte proliferation
Exact source: GO:2000347
